Mre11 complex (GO:0030870)
Homo sapiens, miEAA, GO Annotations indirect mature

microRNAs (121):
hsa-miR-6870-5p, hsa-miR-544b, hsa-miR-7113-5p, hsa-miR-4753-3p, hsa-miR-4496, hsa-miR-23b-5p, hsa-miR-99b-3p, hsa-miR-1304-3p, hsa-miR-6858-5p, hsa-miR-5093, hsa-miR-4755-5p, hsa-miR-6791-3p, hsa-miR-30a-5p, hsa-miR-4524b-3p, hsa-miR-6130, hsa-miR-34a-5p, hsa-miR-185-5p, hsa-miR-604, hsa-miR-2110, hsa-miR-4689, hsa-miR-4639-3p, hsa-miR-4649-3p, hsa-miR-7111-5p, hsa-miR-4725-3p, hsa-miR-6873-5p,
hsa-miR-642a-5p, hsa-miR-6869-5p, hsa-miR-940, hsa-miR-8085, hsa-miR-6780b-5p, hsa-miR-4279, hsa-miR-1252-3p, hsa-miR-6762-5p, hsa-miR-660-3p, hsa-miR-3925-5p, hsa-miR-6817-5p, hsa-miR-23a-5p, hsa-miR-3160-5p, hsa-miR-3175, hsa-miR-6762-3p, hsa-miR-4633-3p, hsa-miR-647, hsa-miR-7160-5p, hsa-miR-6884-5p, hsa-miR-4644, hsa-miR-1-3p, hsa-miR-6760-5p, hsa-miR-6794-3p, hsa-miR-122b-3p, hsa-miR-4722-5p,
hsa-miR-5698, hsa-miR-665, hsa-miR-4306, hsa-miR-511-5p, hsa-miR-6795-5p, hsa-miR-6833-3p, hsa-miR-6731-5p, hsa-miR-6887-5p, hsa-miR-5006-3p, hsa-miR-6808-5p, hsa-miR-4784, hsa-miR-132-3p, hsa-miR-498-5p, hsa-miR-6127, hsa-miR-21-3p, hsa-miR-130b-5p, hsa-miR-6830-3p, hsa-miR-485-3p, hsa-miR-375-3p, hsa-miR-4446-5p, hsa-miR-6845-5p, hsa-miR-4726-5p, hsa-miR-4768-5p, hsa-miR-4745-5p, hsa-miR-4769-3p,
hsa-miR-192-5p, hsa-miR-1182, hsa-miR-6747-3p, hsa-miR-6874-5p, hsa-miR-4478, hsa-miR-4481, hsa-miR-6809-3p, hsa-miR-3150b-3p, hsa-miR-4722-3p, hsa-miR-1827, hsa-miR-6842-3p, hsa-miR-335-3p, hsa-miR-766-5p, hsa-miR-539-3p, hsa-miR-6796-3p, hsa-miR-6893-5p, hsa-miR-4324, hsa-miR-373-3p, hsa-miR-4723-5p, hsa-miR-4261, hsa-miR-99a-3p, hsa-miR-491-5p, hsa-miR-6133, hsa-miR-1296-3p, hsa-miR-3124-3p,
hsa-miR-485-5p, hsa-miR-3929, hsa-miR-6727-3p, hsa-miR-6077, hsa-miR-544a, hsa-miR-6500-5p, hsa-miR-4640-5p, hsa-miR-6129, hsa-miR-1292-5p, hsa-miR-1976, hsa-miR-7702, hsa-miR-6512-5p, hsa-miR-4510, hsa-miR-6829-3p, hsa-miR-215-5p, hsa-miR-210-3p, hsa-miR-1200, hsa-miR-4727-5p, hsa-miR-4768-3p, hsa-miR-4271, hsa-miR-5584-5p
